# ZNF596 (zinc finger protein 596)

Organism: Homo sapiens
Source: ChEA3 tissue library, adipose
Content: genes co-expressed with the factor in samples of this tissue

Co-expressed genes (300):
ZNF550, ZFP90, ZNF337, OBI1, ATP6AP1L, KLRA1P, RP11-295P9.13, HSPA14, UBXN8, AC010547.9, ZNF57, HCG27, PRPF18, BBOF1, KIZ, SLC16A6P1, ZNF137P, WEE2, BMS1P3, CHMP4A, GUCY2C, ZNF839, PPP1R2, SLC30A5, RP4-777O23.3,
PPIEL, RP11-141C7.2, PFN1P8, AC007875.2, TPTE2P5, LRRC7, MICE, CIBAR1, FAM91A1, RP11-848P1.9, VMA12, CIMIP6, OR2C3, NFATC3, ZNF256, ERLEC1P1, RP11-43F13.1, CALCB, SMIM10L2A, RNASE4, OR7E12P, RP11-369J21.13, CTD-2104P17.1, CASP8AP2, AC068279.3,
RP11-453E17.3, PRSS51, CTD-2649C14.1, RNASE7, MS4A15, GPR61, AF011889.5, ULK4P1, BP-2171C21.2, NUP210P3, UBE2L5, RP11-113D6.10, ZNF267, AC004381.8, GOLGA8M, RP11-23J9.7, SPDYE18, RP11-119J18.1, OR7E13P, SAPCD1, CAPN3, FAM238A, SLC71A3P, CFAP47, AC016582.2,
CTXND1, SCAMP1, ABCB4, EAF1, HSFY2, ERVK3-1, XXBAC-BPG181B23.6, MRPS31P4, RP11-50E11.2, YTHDF3, NKAPP1, AGAP13P, CD99P1, RPL23AP64, SNX18P26, ANKRD18EP, RP11-506K19.1, PTCHD3P1, RP11-551L14.8, ACMSD, RP13-33H18.1, MIPEPP3, INHCAP, RP11-6L6.2, MRPS31,
SRP54-AS1, RP11-111F5.5, CDH9, SSUH2, AC009120.3, RP11-508N22.9, RP11-382B18.5, MED6, VPS11, LRRC37A6P, ZC3H10, NBPF5P, ANOS2P, RP11-1221G12.2, RP11-392E22.9, RP11-403P17.5, RPL23AP87, BMS1P4, RP11-213G2.1, CEP164P1, ACSM4, RP11-303G3.6, RPL23AP1, AGAP10P, CLCA4,
RP11-848G14.2, ZNF705EP, SUGT1P3, CH17-270A2.2, CTNNA2, CTD-2313N18.7, TMEM260, HMGB1P35, CYP4F60P, RP11-402G3.5, TDH, MTRF1L, DEFB109D, PFN1P4, CCDC196, CTD-2547E10.6, RP11-392E22.5, IFITM4P, DEFB109A, PFN1P6, RP11-815J4.6, TMEM191C, GLUD1P3, GAPDHS, GRM5,
GLUD1P2, BRINP3, CYP4A26P, SPINK7, RP11-403I13.4, RP11-84A14.6, ZNF705A, RP11-119D9.4, CCDC192, FTCDNL1, RP11-113C12.4, ANKRD18CP, HCG22, LINC00674, CEACAM20, CYP4F25P, ENPP7P1, DEFB109B, OR8T1P, ANTXRLP1, CTD-2285G11.1, FAM25A, RP13-210D15.4, UGT2B17, C3orf85,
RP11-77K12.5, ANKRD62P1, XX-FW81066F1.2, GLUD1P6, SERTM2, RP11-433C9.3, RP11-403I13.9, TRIM31, ARSLP1, PGBD4P3, FAM187B2P, CPLX3, ENPP7P4, AC093642.5, RP4-614O4.11, RP11-182J1.14, AC005779.2, UBE2Q2P6, LGALS9DP, CR848007.2, ALPI, SIGLEC22P, CLVS2, RP11-343C2.7, TIRAP,
CTC-295J13.3, RP11-27I1.4, FAM3D, PPP1R2P1, CTD-2207L17.1, LY6D, AC144568.4, BMS1P7, RP11-885B4.2, SMIM2, RFPL2, CCL27, RP11-248C1.3, GPR79P, RP5-937E21.8, RP11-466F5.6, AF001550.9, SLC39A12, PARP4P3, DUXAP8, RP11-123K3.4, CTB-167G5.6, MRPL35P3, PFN1P3, RP11-343C2.9,
RP11-15H20.8, RP11-613H2.1, RP11-586K12.13, DASS-23B5.1, CALML3, RP3-465N24.5, RP11-1223D19.2, RP11-6B6.3, TRGV1, ZCCHC12, DPPA2P4, AC007272.3, AC129778.2, CTD-2666L21.1, RPS21P4, MGAM2, RP11-407P15.1, NR2E3, SI, RP11-15B24.3, ST3GAL1P1, CYP4A27P, RP1-37E16.12, ANKRD20A1, RP11-404P21.9,
RFPL1, UBE2L2, KRTAP5-2, OR52H2P, RP11-65B7.2, HNRNPA1P7, RPSAP41, RP11-402G3.3, AKR1C8, RP11-23J9.6, AP005242.1, ZNF23, CHRM1, WASHC2EP, LCT, RP11-672F9.1, RP11-74C1.2, KRT18P12, RP11-454P7.3, LILRA4, TRGV3, RPL7P42, RP11-505K9.4, CSPG4P5, ALPP,
RP11-553K23.2, RP11-330M2.4, RP11-157L3.6, CTXN2, PTMAP4, IFT70B, RNY4P13, SPTLC1P1, RAB40AL, SIAH1, RP11-193F5.4, FAM25BP, OR2A4, PARGP1, ENPP7P2, APOA4, KIAA0040, AC025263.3, FAM91A3P, RP11-474N8.9, AC000095.12, AC073464.7, ZNF816, RPS10P14, PDE4DIPP4
